negative regulation of catabolic process
Homo sapiens, Gene Ontology annotations

Any process that stops, prevents, or reduces the frequency, rate or extent of the chemical reactions and pathways resulting in the breakdown of substances.

Identifier: GO:0009895
Synonyms: down regulation of catabolic process; down-regulation of catabolic process; downregulation of catabolic process; negative regulation of breakdown; negative regulation of catabolism; negative regulation of degradation
Parent terms: is a negative regulation of metabolic process; is a regulation of catabolic process
Regulates: negatively regulates catabolic process
Child terms with annotated genes: negative regulation of autophagy (86); negative regulation of collagen catabolic process (1); negative regulation of nucleotide catabolic process (16); negative regulation of amine catabolic process (2); negative regulation of protein catabolic process (124); negative regulation of glycogen catabolic process (2); negative regulation of lipid catabolic process (28); negative regulation of RNA catabolic process (106); negative regulation of DNA catabolic process (2); negative regulation of hydrogen peroxide catabolic process (2); negative regulation of receptor catabolic process (4)
Aspect: biological process
Further genes annotated only to more specific terms: 359
Evidence codes: IMP mutant phenotype

Genes annotated directly (1):
- ZDHHC7 (zDHHC palmitoyltransferase 7): involved in, IMP PMID:25301068
